central nervous system cancer
Drosophila melanogaster, Alliance of Genome Resources disease annotations

A nervous system cancer that is located in the central nervous system.

Identifier: DOID:3620
Synonyms: CNS neoplasm; malignant neoplasm of central nervous system; malignant tumor of CNS
Parent terms: is a nervous system cancer; is a Central Nervous System Neoplasms
Child terms with annotated genes: brain cancer (246); central nervous system sarcoma (1); cranial nerve malignant neoplasm (2); meningioma (26); central nervous system hematologic cancer (2)
Evidence codes: IEA electronic annotation

Associated genes (7):
- dpn (deadpan): implicated, CEA (P{UAS-dpn.U}unspecified) PMID:32097463; CEA (P{UAS-dpn.HA}unspecified|P{UAS-E(spl)m8-HLH.HA}unspecified) PMID:33229432
- E(spl)m8-HLH (Enhancer of split m8, helix-loop-helix): implicated, CEA (P{UAS-dpn.HA}unspecified|P{UAS-E(spl)m8-HLH.HA}unspecified) PMID:33229432; CEA (P{UAS-E(spl)mγ-HLH.HA}unspecified|P{UAS-E(spl)m8-HLH.HA}unsp) PMID:33229432
- E(spl)mgamma-HLH (Enhancer of split mgamma, helix-loop-helix): implicated, CEA (P{UAS-E(spl)mγ-HLH.HA}unspecified) PMID:34881794; CEA (P{UAS-E(spl)mγ-HLH.L}unspecified) PMID:26657768; CEA (P{UAS-E(spl)mγ-HLH.HA}unspecified|P{UAS-E(spl)m8-HLH.HA}unsp) PMID:33229432; 1 more
- N (Notch): implicated, CEA (P{UAS-N.icd}unspecified) PMID:26657768; CEA (P{UAS-N.CA.U}unspecified) PMID:33229432; CEC (P{UAS-N.icd}unspecified) PMID:26657768; 1 more
- spn-B (spindle B): implicated via orthology, IEA based on XRCC3 (Hsa)
- wor (worniu): implicated, CEA (P{UAS-wor.B}unspecified) PMID:26657768
- XRCC1 (XRCC1): implicated via orthology, IEA based on XRCC1 (Hsa)

Further genes annotated to more specific terms (251):
Adhr agt Akt Alk Alp1 Alp10 Alp11 Alp12 Alp2 Alp4 Alp5 Alp6 Alp7 Alp8 Alp9 Apc Apc2 aPKC arm Arp3 asp Atg6 Atg7 aurA awd
B-H1 B-H2 Bap111 bbg bel betaTub56D betaTub60D betaTub85D betaTub97EF Bhmt brat Brd7-9 Btk btl cact Cad87A Caf1-105 Caf1-180 CaMKII Ccn Cdk4 Cdk5 CG10226 CG10621 CG11444
CG13950 CG14882 CG17528 CG17698 CG1847 CG18814 CG2082 CG43366 CG4438 CG4842 CG7772 CG9010 chinmo Cht10 Cht7 Cht9 ci Cirl Cont conu cora csul Ctl1 CtsB CycD
Cyp303a1 dally dap DAT Dcp-1 Ddr Decay Det dlg1 DNAlig4 Dok dpp Drice Dsor1 Dsp1 dtr E(z) E2f1 eEF2 Egfr egg Elp1 EndoA Ercc1 fabp
Fadd Fas2 Fas3 Fbp2 fh Fili fkh fw Galphas Gapdh1 Gapdh2 Gas41 gb gig Gprk1 GstT1 GstT2 GstT3 GstT4 Hasp HDAC3 His3.3A His3.3B Hmbs Hsc70-3
htl Idgf1 Idgf2 Idgf3 Idgf4 Idgf5 Idgf6 Idh inaC InR JhI-21 Kdm4A Kdm4B Kdm5 krz l(2)gl l(2)k09022 l(3)mbt lic lin-28 lok ltk ltl Lztr1 mav
Mdr49 Mdr50 Mdr65 Med Mer MESK2 mira mnd Mnn1 mre11 mspo mTor mus201 Myc Myd88 Nadsyn Nedd8 nerfin-1 Nf1 NKAIN Nos not Np Nrg NSD
numb orb osa p23 p53 Pc Pcmt PCNA PCNA2 Pdh PHDP phtm phu Pi3K21B Pi3K92E pins Pkc53E PolE1 pros Psi ptc Pten Ptp10D Ptp4E Pvf1
Pvr Raf Ras85D Rbf2 rl RpL35A RpL5 Rtel1 Sb scrib SdhA Set Shaw Shawl Shc shg SiaT sima Sirt2 Sk1 Sk2 slbo sm smal SmE
smo Snr1 Sox102F Spn27A Spn28Dc Spn85F Stat92E stv Su(fu) Tes Tet Tet2 tll Top2 trr unc-104 Usp8 vg Vps26 Vps35 vtd Wdr62 wit wts XNP
Xpd
